Organism: Homo sapiens
Source: miEAA, miRTarBase mature

microRNAs (24):
hsa-miR-27a-3p hsa-miR-216a-3p hsa-miR-548p hsa-miR-7-1-3p hsa-miR-548g-5p hsa-miR-5688 hsa-miR-7109-3p hsa-miR-101-5p hsa-miR-16-2-3p hsa-miR-27b-3p hsa-miR-195-3p hsa-miR-495-3p hsa-miR-545-5p hsa-miR-7-2-3p hsa-miR-555 hsa-miR-4705 hsa-miR-5692a hsa-miR-548aj-5p hsa-miR-548f-5p hsa-miR-3681-3p hsa-miR-548x-5p hsa-miR-548n hsa-miR-1-3p hsa-miR-128-3p

microRNA set: TMEM68
